GO term: galactose 1-dehydrogenase (NADP+) activity
Species: Macaca mulatta
Database: Gene Ontology annotations
Description: Catalysis of the reaction: D-galactose + NADP+ = D-galactonolactone + NADPH.
Identifier: GO:0047910
Parent terms: is a oxidoreductase activity, acting on the CH-OH group of donors, NAD or NADP as acceptor
Aspect: molecular function
Evidence codes: IEA electronic annotation

Genes annotated directly (1):
- DHDH (dihydrodiol dehydrogenase): enables, IEA
